Organism: Gallus gallus
Source: Gene Ontology annotations
Aspect: biological process
Evidence codes: IEA electronic annotation

Genes annotated directly: involved in, IEA (8):
- SLAIN2 (SLAIN motif family member 2)
- MAPRE3
- PRUNE1 (prune exopolyphosphatase 1)
- CAMSAP1 (calmodulin regulated spectrin associated protein 1)
- GBA2 (glucosylceramidase beta 2)
- ABL1 (ABL proto-oncogene 1, non-receptor tyrosine kinase)
- KIF21A (kinesin family member 21A)
- CAMSAP2 (calmodulin regulated spectrin associated protein family member 2)

Further genes annotated to more specific terms (19):
DRG1, FES, LOC100859468, CLIP1, FAM179B, NUMA1, AKAP9, SLAIN1, PAK1, STMN2, TUBB2B, NAV3, NME7, CDK5RAP2, CDH5, TBCD, GIT1, MAPRE1, INPP5J

GO term: regulation of microtubule polymerization
Any process that modulates the frequency, rate or extent of microtubule polymerization.
Identifier: GO:0031113
Parent terms: is a regulation of microtubule polymerization or depolymerization; is a regulation of protein polymerization; is a regulation of supramolecular fiber organization
Regulates: regulates microtubule polymerization
Child terms with annotated genes: regulation of microtubule nucleation (3); negative regulation of microtubule polymerization (6); positive regulation of microtubule polymerization (14)
